Organism: Homo sapiens
Source: UniBind robust binding sites (part 1 of 4)
Method: ChIP-seq peaks with a well-placed motif match, within 1000 bases of a transcription start site; from most of the collection's experiments

Genes with a site, most supported first (10394):
LINC01409, ENSG00000291215, ENSG00000225880, LINC01128, ENSG00000230021, FAM41C, NOC2L, PLEKHN1, ISG15, HES4, C1orf159, UBE2J2, SCNN1D, ACAP3, DVL1, MXRA8, AURKAIP1, MRPL20, VWA1, LINC01770, ATAD3B, ATAD3A, SSU72, SSU72-AS1, MIB2,
AL691432.2, CDK11B, FO704657.1, CDK11A, ENSG00000227775, ENSG00000290854, NADK, GNB1, GNB1-DT, TMEM52, PRKCZ, PRKCZ-DT, MORN1, RER1, PEX10, TNFRSF14, ENSG00000238164, ENSG00000287828, ARHGEF16, TPRG1L, AL513320.1, WRAP73, ENSG00000227589, SMIM1, AL365330.1,
LRRC47, CEP104, DFFB, KCNAB2, NPHP4, RPL22, ESPN, AL031848.1, PLEKHG5, NOL9, TAS1R1, THAP3, ENSG00000228750, CAMTA1, ENSG00000237436, VAMP3, PER3, EIF2S3P1, ENSG00000227634, RERE, ENSG00000232208, GPR157, MIR34AHG, LNCTAM34A, H6PD,
LINC02606, PIK3CD, LZIC, NMNAT1, AL357140.2, UBE4B, KIF1B, PGD, CENPS, CENPS-CORT, AL139424.1, DFFA, MTOR, FBXO6, MAD2L2, AGTRAP, CLCN6, MTHFR, RNU5E-1, AL021155.5, MFN2, AL096840.2, LINC02766, DHRS3, TMEM51,
TMEM51-AS1, EFHD2, LOC124903852, DNAJC16, AGMAT, ENSG00000235084, ENSG00000237301, SPEN, SPEN-AS1, ZBTB17, EPHA2, ENSG00000227959, CPLANE2, SZRD1, CROCCP3, ENSG00000186301, CROCCP2, AL137798.2, CROCCP4, LOC124903859, RNU1-2, BX284668.6, ENSG00000290122, SDHB, IFFO2,
UBR4, EMC1-AS1, MRTO4, EMC1, SLC66A1, AKR7A2, ENSG00000240490, OTUD3, UBXN10, PLA2G2C, MUL1, PINK1, MIR6084, SH2D5, AL663074.1, HP1BP3, ECE1, RAP1GAP, HSPG2, ENSG00000283234, LINC00339, LINC01635, ENSG00000289694, CDC42, ENSG00000285752,
ZBTB40, KDM1A, TEX46, ENSG00000289014, HNRNPR, ZNF436, ZNF436-AS1, Y_RNA, E2F2, ID3, PITHD1, ELOA-AS1, GALE, HMGCL, PNRC2, SRSF10, MYOM3, IL22RA1, STPG1, NIPAL3, SRRM1, SYF2, AL031432.4, RSRP1, AL031432.3,
MTFR1L, AL020996.1, AUNIP, AL033528.2, PAQR7, STMN1, MIR3917, PAFAH2, PDIK1L, ZPLD2P, CEP85, SH3BGRL3, DHDDS, HMGN2, ARID1A, ENSG00000290006, PIGV, GPN2, GPATCH3, NR0B2, TRNP1, TENT5B, WDTC1, ENSG00000224311, TMEM222,
MAP3K6, GPR3, WASF2, AL445490.1, IFI6, STX12, AL020997.2, PPP1R8, ENSG00000286433, RPA2, EYA3, DNAJC8, ATP5IF1, ENSG00000290123, AL353622.2, MED18, RCC1, SNHG3, TRNAU1AP, SNHG12, SNORA16A, TAF12, ENSG00000229388, AL360012.1, RNU11,
EPB41, SRSF4, MECR, PTPRU, MATN1-AS1, ENSG00000215900, SNRNP40, ZCCHC17, FABP3, SPOCD1, PTP4A2, LOC128031832, KHDRBS1, TMEM39B, AL445248.1, KPNA6, TXLNA, IQCC, ENSG00000224066, EIF3I, TMEM234, AL109945.1, RBBP4, TSLIG1, HPCA,
ZNF362, PHC2, ENSG00000233246, SMIM12, ZMYM6, ZMYM1, ENSG00000271741, SFPQ, PSMB2, CLSPN, AGO3, TRAPPC3, MAP7D1, THRAP3, MNMIP1, EVA1B, MRPS15, ZC3H12A, LITATS1, MIR6732, SNIP1, GNL2, AL513220.1, AIRIM, CDCA8,
EPHA10, YRDC, C1orf122, MTF1, ENSG00000230955, INPP5B, SF3A3, UTP11, RRAGC, RRAGC-DT, MYCBP, ENSG00000273637, AKIRIN1, NDUFS5, PABPC4, SNORA55, TRIT1, MYCL, CAP1, PPT1, RLF, ZMPSTE24, ENSG00000259943, SMAP2, ZFP69B,
ZFP69B-DT, ZFP69, ZNF684, NFYC, CTPS1, ENSG00000287587, FOXJ3, ZMYND12, PPCS, CCDC30, YBX1, ENSG00000285728, P3H1, C1orf50, ENSG00000283580, ERMAP, SVBP, ZNF691, ZNF691-DT, ENSG00000288955, SLC2A1, SLC2A1-DT, RNU6-880P, EBNA1BP2, CFAP57,
MIR6733, ELOVL1, ENSG00000288772, KDM4A, ENSG00000284989, ST3GAL3, ENSG00000236200, IPO13, ENSG00000288573, DPH2, ATP6V0B, ENSG00000285649, B4GALT2, CCDC24, DMAP1, RNF220, RNU5F-1, RNU5D-1, KIF2C, RPS8, AL592166.1, SNORD55, RNU5E-6P, EIF2B3, UROD,
HECTD3, LINC01144, TESK2, ENSG00000288208, MMACHC, CCDC163, PRDX1, AKR1A1, NASP, ENSG00000289407, KLHL27, PIK3R3, RAD54L, NSUN4, FAAH, MKNK1, LINC00853, ENSG00000225506, PDZK1IP1, STIL, CMPK1, CDKN2C, FAF1, TTC39A, OSBPL9,
NRDC, KTI12, AL445685.1, ENSG00000285839, ZFYVE9, CC2D1B, AL513218.2, ENSG00000224680, ORC1, PRPF38A, COA7, ZYG11A, LOC100652967, SCP2, CZIB, CZIB-DT, MAGOH, MAGOH-DT, NDC1, IFT25, LRRC42, TCEANC2, TMEM59, MIR4781, MRPL37,
CYB5R5, LINC01767, PRKAA2, MYSM1, JUN, ENSG00000290013, LINC02777, FGGY, HSD52, CYP2J2, NFIA, NFIA-AS1, USP1, DOCK7, DOCK7-DT, ITGB3BP, EFCAB7, PGM1, LINC01359, AK4, LEPR, LEPROT, MIER1, SLC35D1, SERBP1,
GADD45A, LRRC40, SRSF11, CRYZ, TYW3, ACADM, ENSG00000230863, ZZZ3, USP33, MIGA1, RNA5SP21, FUBP1, GIPC2, ADGRL2, PRKACB, ENSG00000271576, RPF1, SPATA1, GNG5, ENSG00000289881, SSX2IP, C1orf52, DDAH1, CCN1, SH3GLB1,
CLCA4-AS1, LOC105378831, HS2ST1, ENSG00000267561, LINC01140, LMO4, PKN2, PKN2-AS1, GTF2B, KYAT3, RBMXL1, LRRC8B, AL596214.1, LRRC8D, ENSG00000272931, ZNF326, ENSG00000228175, LINC02609, ZNF644, CDC7, TGFBR3, EVI5, RPL5, MTF2, DR1,
ENSG00000223745, FNBP1L, BCAR3, ENSG00000224093, MIR760, AL049796.1, GCLM, ARHGAP29, ABCD3, AC118469.2, F3, ENSG00000288736, ALG14, TLCD4, RWDD3, RWDD3-DT, PTBP2, DPYD, PALMD, SLC71A1, ENSG00000288826, DBT, ENSG00000230287, RTCA, ENSG00000224616,
CDC14A, EXTL2, SLC30A7, AC104506.1, EEIG2, PRPF38B, ENSG00000290126, STXBP3, CLCC1, WDR47, TAF13, TMEM167B, TMEM167B-DT, AL356488.2, SCARNA2, PSRC1, MYBPHL, SORT1, AL355310.3, GNAI3, ENSG00000290117, AMPD2, GNAT2, GSTM3, AHCYL1,
STRIP1, LOC105378895, RBM15, RBM15-AS1, LAMTOR5, LAMTOR5-AS1, LRIF1, AL360270.3, CHI3L2, CIMAP3, INKA2, INKA2-AS1, DDX20, LOC101928718, WNT2B, MOV10, RHOC, SLC16A1, ENSG00000226419, LRIG2, LRIG2-DT, MAGI3, RSBN1, AL137856.1, HIPK1,
HIPK1-AS1, NRAS, MAB21L3, ATP1A1, ATP1A1-AS1, AL136376.1, CD58, MAN1A2, WDR3, GDAP2, WARS2, WARS2-AS1, AL359915.1, LINC01780, PHGDH, RNVU1-19, AC253572.2, EMBP1, AL592494.2, RNVU1-15, ENSG00000233586, AC246785.3, RNVU1-14, AC245014.3, AC245014.1,
NBPF20, GPHRA, NBPF25P, PDZK1, POLR3C, RNF115, NUDT17, PIAS3, PEX11B, GNRHR2, LIX1L-AS1, RBM8A, ENSG00000280778, ENSG00000289565, LIX1L, TXNIP, HJV, RNVU1-6, ENSG00000233396, AC239799.2, LOC124904634, PRKAB2, ENSG00000180867, AC242426.2, CHD1L,
GPHRB, RNVU1-7, NBPF11, RNVU1-2, MIR6077, ENSG00000206828, LINC00869, H2BC18, H2BC21, BOLA1, H2AC20, H2AC21, MTMR11, OTUD7B, ENSG00000285554, ANP32E, RNU2-17P, CA14, AC242988.1, MRPS21, PRPF3, RPRD2, FALEC, ADAMTSL4, RN7SL600P,
ENSA, LOC112268239, GOLPH3L, ARNT, SETDB1, ANXA9, C1orf56, LYSMD1, ENSG00000163156, PIP5K1A, PSMD4, ZNF687, ZNF687-AS1, RN7SL444P, PI4KB, AL391069.3, AL391069.1, PSMB4, POGZ, CGN, TUFT1, AL365436.2, SNX27, THEM4, S100A4,
S100A16, S100A1, S100A13, CHTOP, ENSG00000271853, AL162258.2, SNAPIN, ILF2, INTS3, SLC27A3, DENND4B, ENSG00000289935, CRTC2, SLC39A1, CREB3L4, AL358472.3, RPS27, UBAP2L, LTAP1, HAX1, AQP10, IL6R, UBE2Q1, CHRNB2, LOC107985206,
ADAR, PMVK, AL451085.1, PBXIP1, PYGO2, ENSG00000271380, FLAD1, ENSG00000289103, ADAM15, SLC50A1, DPM3, TRIM46, KRTCAP2, MUC1, THBS3, MTX1, GBA1, SCAMP3, CLK2, PKLR, FDPS, RUSC1, RUSC1-AS1, ASH1L, MSTO1,
AL353807.2, GON4L, LOC124904686, RIT1, KHDC4, ARHGEF2, ARHGEF2-AS2, ARHGEF2-AS1, LMNA, PMF1, PMF1-BGLAP, GLMP, TSACC, CCT3, MIR9-1HG, ENSG00000289593, NAXE, GPATCH4, NES, METTL25B, ISG20L2, MRPL24, HDGF, ETV3, IGSF9,
KCNJ10, IGSF8, DCAF8, DCAF8-DT, UFC1, USP21, AL590714.1, PPOX, ENSG00000290115, B4GALT3, NDUFS2, APOA2, NR1I3, SDHC, ENSG00000289141, AL592295.4, AL592295.5, HSPA6, DUSP12, ATF6, ATF6-DT, NOS1AP, UAP1, ENSG00000259788, HSD17B7,
NUF2, RGS5, LOC127814295, AL356441.1, MGST3, ALDH9A1, ENSG00000215838, TMCO1, ENSG00000224358, UCK2, POGK, TADA1, POU2F1, ENSG00000272205, MPZL1, ADCY10, TIPRL, SFT2D2, ENSG00000285622, BLZF1, NME7, SLC19A2, Z99572.1, FIRRM, METTL18,
KIFAP3, GORAB, GORAB-AS1, PRRC2C, VAMP4, METTL13, PIGC, SUCO, TNFSF4, PRDX6, PRDX6-AS1, ZBTB37, GAS5, RABGAP1L, RABGAP1L-DT, COP1, ENSG00000236021, CRYZL2P-SEC16B, CRYZL2P, RASAL2, RASAL2-AS1, RALGPS2, ENSG00000273062, ANGPTL1, FAM20B,
TOR3A, AXDND1, ENSG00000230124, XPR1, STX6, IER5, ENSG00000289589, ENSG00000228918, NPL, DHX9, ENSG00000287808, LAMC1, RGL1, ARPC5, COLGALT2, TSEN15, EDEM3, SWT1, TRMT1L, ENSG00000238061, IVNS1ABP, ENSG00000273004, TPR, ODR4, RO60,
UCHL5, GLRX2, ASPM, ZBTB41, ENSG00000290127, DENND1B, C1orf53, LINC00862, TMEM9, LAD1, AC119427.1, PHLDA3, IPO9, IPO9-AS1, RNPEP, UBE2T, KDM5B, ACTG1P25, ENSG00000291234, KLHL12, TMEM183A, PPFIA4, ENSG00000288925, BTG2, BTG2-DT,
ZC3H11A, ZBED6, SNRPE, SOX13, AL592146.2, ETNK2, GOLT1A, ENSG00000226330, PIK3C2B, DSTYK, NUAK2, LEMD1, RAB29, AC119673.1, RHEX, ENSG00000285417, RASSF5, DYRK3, DYRK3-AS1, FCMR, YOD1, PFKFB2, CD46, G0S2, C1orf74,
UTP25, HHAT, KCNH1, ENSG00000234233, RCOR3, LINC00467, ENSG00000287033, SLC30A1, NEK2, NEK2-DT, DTL, INTS7, PACC1, AC092803.1, AC092803.4, ATF3, BATF3, NSL1, TATDN3, FLVCR1, FLVCR1-DT, ANGEL2, AL592402.1, SMYD2, PTPN14,
CENPF, KCTD3, GPATCH2, SPATA17, LYPLAL1, LYPLAL1-DT, SLC30A10, EPRS1, BPNT1, IARS2, RAB3GAP2, MTARC2, DUSP10, TAF1A, TAF1A-AS1, BROX, AIDA, TP53BP2, ENSG00000288999, SEPTIN7P13, ENSG00000291068, NVL, CNIH4, WDR26, DNAH14,
LBR, ENAH, ENSG00000289602, LOC102723834, AC099066.1, SRP9, EPHX1, TMEM63A, PYCR2, ENSG00000255835, SDE2, ENSG00000289341, LINC01703, ACBD3, LIN9, PARP1, PSEN2, ENSG00000288674, COQ8A, JMJD4, SNAP47, C1orf35, MRPL55, GUK1, IBA57,
IBA57-DT, LOC101927401, RAB4A, RAB4A-AS1, CCSAP, NUP133, ENSG00000223635, ABCB10, URB2, TAF5L, GALNT2, PGBD5, LOC124904544, COG2, C1orf198, ENSG00000223393, TTC13, ARV1, GNPAT, FSAF1, SPRTN, EXOC8, TSNAX, TSNAX-DT, TSNAX-DISC1,
ENSG00000287856, DISC1, NTPCR, RPS15P2, AL355472.2, COA6, COA6-AS1, TARBP1, ENSG00000289057, AL160408.2, LINC01132, LNCATV, LINC01348, AL732292.2, TOMM20, RBM34, ENSG00000289114, ARID4B, GGPS1, TBCE, B3GALNT2, GNG4, ENSG00000229291, LGALS8, LGALS8-AS1,
FH, KMO, OPN3, CHML, AL133390.1, SDCCAG8, CEP170, ZBTB18, ENSG00000289055, ADSS2, COX20, BX323046.2, HNRNPU, BX323046.1, DRC8, SMYD3, TFB2M, CNST, AHCTF1, ZNF670, LINC02897, ZNF496, ZNF496-DT, ENSG00000289728, SH3BP5L,
MIR3124, ZNF672, ZNF692, ZNF692-DT, PGBD2, LARP4B, GTPBP4, AL359878.1, WDR37, IDI1, PITRM1, AL355303.1, NET1, ENSG00000242147, ASB13, TASOR2, GDI2, AL596094.1, FBH1, ANKRD16, RBM17, PFKFB3, PFKFB3-AS1, PRKCQ, PRKCQ-AS1,
KIN, ATP5F1C, TAF3, AL390294.1, USP6NL, USP6NL-AS1, UPF2, CDC123, NUDT5, SEPHS1, ENSG00000289585, AL355870.1, PRPF18, FAM107B, CDNF, HSPA14, MSANTD7, SUV39H2, ENSG00000272853, DCLRE1C, RPP38, RPP38-DT, NMT2, RSU1, LOC105376435,
HACD1, STAM, STAM-DT, NSUN6, ARL5B, MIR1915, SKIDA1, AL358780.1, MLLT10, COMMD3, COMMD3-BMI1, BMI1, OTUD1, AL512603.2, KIAA1217, ENKUR, THNSL1, PDSS1, SELENOOLP, ENSG00000279212, ABI1, ANKRD26, MASTL, YME1L1, ACBD5,
AL160291.1, RAB18, AL355501.1, MPP7, ENSG00000282996, BAMBI, SVIL-AS1, LOC105376473, SVIL, ENSG00000288874, MTPAP, MAP3K8, ENSG00000289874, AL590068.1, ZEB1-AS1, ENSG00000289412, ARHGAP12, EPC1, EPC1-AS1, ENSG00000233825, CCDC7, ENSG00000286409, ENSG00000228816, ITGB1, ITGB1-DT,
NRP1, CUL2, CCNY, ENSG00000271335, ZNF248, ENSG00000236514, ZNF25, ZNF25-DT, ZNF33A, HSD17B7P2, ENSG00000290535, SEPTIN7P9, ZNF37BP, BMS1, CSGALNACT2, CSGALNACT2-DT, HNRNPF, ENSG00000230555, TMEM72, RASSF4, TMEM72-AS1, AL353801.3, MARCHF8, ZFAND4, WASHC2C,
ENSG00000290460, NCOA4, ENSG00000254929, ENSG00000264404, MAPK8, ERCC6, OGDHL, WASHC2A, WASHC2EP, SGMS1, ENSG00000226200, CSTF2T, MBL2, CISD1, UBE2D1, TFAM, PHYHIPL, CCDC6, RHOBTB1, LINC00845, RTKN2, ADO, NRBF2, JMJD1C, JMJD1C-AS1,
AC022387.2, ENSG00000228065, CTNNA3, DNAJC12, SIRT1, ATOH7, PBLD, RUFY2, DNA2, SLC25A16, TET1, CCAR1, DDX50, DDX21, VPS26A, SUPV3L1, TACR2, MACROH2A2, AIFM2, TYSND1, SAR1A, PPA1, SGPL1, ENSG00000289738, PSAP,
SPOCK2, ASCC1, ANAPC16, DDIT4, DDIT4-AS1, MICU1, P4HA1, NUDT13, ECD, FAM149B1, DNAJC9, DNAJC9-AS1, ENSG00000288559, MRPS16, ENSG00000227540, ANXA7, USP54, AC022400.4, BMS1P4-AGAP5, GLUD1P3, BMS1P4, ENSG00000290737, SEC24C, LOC124902453, POFUT4,
ENSG00000279689, CHCHD1, ENSG00000288823, ZSWIM8, CAMK2G, VCL, ADK, AP3M1, AC063962.1, KAT6B, VDAC2, COMTD1, ZNF503, ZNF503-AS2, AC010997.3, ENSG00000272692, AC010997.5, LRMDA, AC010997.2, RN7SL284P, POLR3A, RPS24, AL583852.1, ZMIZ1-AS1, PPIF,
MAT1A, PRXL2A, GHITM, RGR, CCSER2, AL844892.2, WAPL, WAPL-DT, BMPR1A, AC067750.1, SHLD2, GLUD1, MINPP1, ENSG00000286445, ATAD1, CFL1P1, PTEN, KLLN, MLDHR, STAMBPL1, LIPA, IFIT3, PANK1, PANK1-AS1, RPP30,
PPP1R3C, TNKS2, TNKS2-DT, FGFBP3, FGFBP3-AS1, BTAF1, CPEB3, MARCHF5, IDE, KIF11, HHEX, EXOC6, CEP55, RBP4, FRA10AC1, AL139124.1, NOC3L, TBC1D12, HELLS, ENSG00000276490, PDLIM1, SORBS1, ALDH18A1, TCTN3, CC2D2B,
ENTPD1-AS1, ZNF518A, AC021037.1, TM9SF3, LCOR, Metazoa_SRP, FRAT1, FRAT2, ENSG00000225850, RRP12, AL355490.2, PGAM1, ZDHHC16, EXOSC1, MMS19, UBTD1, HOGA1, ENSG00000249967, PI4K2A, AVPI1, ZFYVE27, HPS1, HPS1-AS1, ENSG00000289758, CNNM1,
COX15, CUTC, ENSG00000285932, ABCC2, DNMBP-AS1, DNMBP, ERLIN1, CHUK, ENSG00000227492, CWF19L1, BLOC1S2, SCD, ENSG00000231188, NDUFB8, ENSG00000255339, HIF1AN, SLF2, AL138762.1, MRPL43, TWNK, KAZALD1, BTRC, FBXW4, AC010789.2, NPM3,
KCNIP2, ARMH3, HPS6, PPRC1, PITX3, GBF1, PSD, FBXL15, C10orf95, C10orf95-AS1, ACTR1A, TRIM8, ENSG00000272933, ARL3, SFXN2, BORCS7, ENSG00000270316, AL358790.1, AS3MT, LOC124902567, CNNM2, LOC107984265, NT5C2, TAF5, PDCD11,
ATP5MK, SLK, ENSG00000289744, LOC102724351, CFAP43, GSTO1, MXI1, SMNDC1, SMC3, SHOC2, BBIP1, ZDHHC6, VTI1A, AL139120.1, ENSG00000225292, ENSG00000233547, CASP7, ABLIM1, TRUB1, SHTN1, AC023283.1, PDZD8, ENSG00000258114, RAB11FIP2, CASC2,
LINC02944, PRLHR, NANOS1, LINC03036, EIF3A, ENSG00000289126, SFXN4, GRK5, ENSG00000228485, TIAL1, INPP5F, MCMBP, SEC23IP, ATE1, NSMCE4A, TACC2, RNU6-728P, PLEKHA1, FAM24B, C10orf88B, C10orf88, PSTK, IKZF5, ACADSB, BUB3,
CHST15, OAT, FAM53B, ABRAXAS2, AL731577.2, ENSG00000289280, EDRF1, EDRF1-DT, AL158835.2, FANK1, C10orf143, GLRX3, BNIP3, ENSG00000279982, ENSG00000235010, LRRC27, STK32C, ENSG00000226900, FUOM, PAOX, MTG1, CYP2E1, ENSG00000289568, SIGIRR, PTDSS2,
RNH1, HRAS, LRRC56, RASSF7, LMNTD2, MIR210, MIR210HG, PHRF1, DEAF1, TMEM80, EPS8L2, TALDO1, GATD1, GATD1-DT, SLC25A22, PANO1, CRACR2B, CD151, AP006621.1, POLR2L, TSPAN4, CHID1, AP2A2, MUC5B, TOLLIP,
TOLLIP-DT, CTSD, AC068580.1, ENSG00000250644, SYT8, AC132217.1, IGF2, TSSC4, KCNQ1OT1, KCNQ1-AS1, PHLDA2, NAP1L4, ZNF195, FAM86GP, ART5, NUP98, PGAP2, STIM1, STIM1-AS1, AC090587.2, MIR4687, RRM1, FHIP1B, CNGA4, SMPD1,
RRP8, ILK, AC091564.2, TPP1, AC091564.6, DCHS1, MRPL17, ZNF214, NLRP14, PPFIBP2, SYT9-AS1, AC107884.2, EIF3F, TUB, STK33, AC091053.2, RPL27A, SNORA3A, DENND2B, AKIP1, TMEM9B, ENSG00000254860, DENND5A, IPO7, WEE1,
ENSG00000289518, SBF2-AS1, ENSG00000254554, RNF141, IRAG1-AS1, CTR9, EIF4G2, LOC101928053, LOC124902629, ENSG00000289919, USP47, MICAL2, TEAD1, RRAS2, PSMA1, ENSG00000256206, PDE3B, C11orf58, RPS13, PIK3C2A, NUCB2, NCR3LG1, AC124798.2, KCNJ11, KCNC1,
SERGEF, MRGPRX3, HPS5, GTF2H1, LDHA, SPTY2D1, TMEM86A, E2F8, PRMT3, FANCF, GAS2, SVIP, AC006299.1, CCDC34, METTL15, DNAJC24, DCDC1, ELP4, IMMP1L, EIF3M, PRRG4, QSER1, DEPDC7, TCP11L1, HIPK3,
NAT10, PDHX, APIP, LDLRAD3, COMMD9, IFTAP, RAG2, API5, AC068205.2, ALKBH3, ENSG00000246250, ALKBH3-AS1, AC087521.3, SLC35C1, CRY2, PHF21A, AC116021.1, ENSG00000289990, ATG13, HARBI1, CKAP5, LRP4-AS1, CSTPP1, PACSIN3, NR1H3,
ACP2, SLC39A13, SLC39A13-AS1, PSMC3, CELF1, PTPMT1, KBTBD4, NDUFS3, MTCH2, NUP160, MIR3161, SSRP1, SLC43A1, TIMM10, CLP1, ZDHHC5, MED19, TMX2, TMX2-CTNND1, SELENOH, ENSG00000254732, ZFP91, ENSG00000255073, FAM111B, ENSG00000289635,
FAM111A, FAM111A-DT, LOC100422399, DTX4, LINC02739, ENSG00000255139, OSBP, CCDC86, AP000777.2, PTGDR2, PRPF19, ENSG00000257052, TMEM109, TMEM109-DT, TMEM132A, VPS37C, VWCE, CPSF7, SDHAF2, ENSG00000256591, LRRC10B, MIR4488, DAGLA, FADS2, FADS1,
FADS3, INCENP, AP002793.1, EEF1DP8, ASRGL1, AP003306.2, EEF1G, ENSG00000289562, TUT1, ENSG00000255508, B3GAT3, GANAB, INTS5, LBHD1, UQCC3, HNRNPUL2, HNRNPUL2-BSCL2, ZBTB3, POLR2G, TAF6L, AP001160.2, TMEM223, MIR6514, WDR74, RNU2-2,
SLC3A2, SNHG1, SNORD25, SNORD27, SNORD26, SLC22A10, RTN3, RCOR2, NAA40, MACROD1, STIP1, ENSG00000288852, ENSG00000289486, TRPT1, NUDT22, DNAJC4, VEGFB, AP001453.1, PPP1R14B, PPP1R14B-AS1, CATSPERZ, ESRRA, PRDX5, TRMT112, RPS6KA4,
RASGRP2, PYGM, SF1, ENSG00000269038, MEN1, ATG2A, PPP2R5B, GPHA2, BATF2, ARL2, ARL2-SNX15, SAC3D1, CDCA5, ZFPL1, TM7SF2, AP003068.1, MRPL49, FAU, CAPN1, CAPN1-AS1, POLA2, ENSG00000285816, AP000944.6, CDC42EP2, LOC105369344,
DPF2, TIGD3, ENSG00000289231, FRMD8, ENSG00000290057, FAUP4, ENSG00000289883, ENSG00000279243, AP000769.6, MALAT1, SCYL1, LTBP3, ZNRD2, ENSG00000260233, EHBP1L1, ENSG00000289339, ENSG00000290026, PCNX3, RELA, RELA-DT, KAT5, RNASEH2C, AP5B1, CFL1, CCDC85B,
FOSL1, SF3B2, KLC2, LOC124902694, YIF1A, RIN1, BRMS1, B4GAT1, B4GAT1-DT, AP001107.5, NPAS4, MRPL11, DPP3, ENSG00000255517, ENSG00000256349, BBS1, RBM4, RBM4B, TOP6BL, SPTBN2, RCE1, PC, KDM2A, AP001885.3, GRK2,
SSH3, AP001885.2, RAD9A, RPS6KB2, CORO1B, AIP, CDK2AP2, ENSG00000289343, NDUFV1, NDUFV1-DT, NUDT8, TBX10, FAM86C2P, UNC93B1, ALDH3B1, CHKA, ENSG00000255236, KMT5B, PPP6R3, IGHMBP2, MRPL21, TPCN2, ENSG00000260877, CCND1, LTO1,
FADD, CTTN, ENSG00000246889, SHANK2, DHCR7, DHCR7-DT, NADSYN1, KRTAP5-7, FAM86C1P, ENSG00000291186, RNF121, XNDC1N, XNDC1N-ZNF705EP-ALG1L9P, LAMTOR1, CLPB, ARAP1, ATG16L2, ENSG00000285693, FCHSD2, AP002761.4, P2RY6, ARHGEF17, RELT, PLEKHB1, RAB6A,
AP002770.1, MRPL48, PAAF1, COA4, UCP2, AP003717.4, PGM2L1, AP001085.1, MIR548AL, KCNE3, LIPT2, LIPT2-AS1, RNF169, SPCS2, XRRA1, SLCO2B1, RPS3, SNORD15A, MOGAT2, DGAT2, DGAT2-DT, UVRAG, ENSG00000255507, THAP12, GVQW3,
EMSY, EMSY-DT, TSKU, TSKU-AS1, AP003119.3, CAPN5, MYO7A, PAK1, AP003680.1, CLNS1A, RSF1, AAMDC, ENSG00000255115, INTS4, KCTD14, LOC124902723, NDUFC2, NDUFC2-KCTD14, ALG8, KCTD21-AS1, USP35, KCTD21, GAB2, NARS2, PCF11,
ANKRD42, ANKRD42-DT, DLG2, TMEM126B, TMEM126A, CREBZF, CCDC83, ENSG00000279742, PICALM, TMEM135, CTSC, LOC101929174, CHORDC1, ENSG00000280367, SLC36A4, SMCO4, CEP295, TAF1D, BKGD, ENSG00000284057, PANX1, MRE11, ANKRD49, CWC15, KDM4D,
SRSF8, ENSG00000245552, MAML2, CCDC82, JRKL, YAP1, YAP1-DT, BIRC2, ENSG00000288833, TMEM123, MMP20, DYNC2H1, CASP4, MSANTD4, SLC35F2, CUL5, AP003307.1, NPAT, ATM, C11orf65, POGLUT3, DDX10, POU2AF3, LOC100132078, PPP2R1B,
AP001781.1, ALG9, CFAP68, FDXACB1, ENSG00000258529, DIXDC1, DLAT, PIH1D2, NKAPD1, TIMM8B, SDHD, ENSG00000255292, ZW10, USP28, RBM7, C11orf71, ENSG00000255663, REXO2, APOA5, LNC-RHL1, SIK3, AP000936.1, SIDT2, CEP164, AP000892.1,
UBE4A, ATP5MG, AP001267.1, ENSG00000285827, KMT2A, AP001267.2, TREH, CENATAC, RPS25, TRAPPC4, ENSG00000283704, SLC37A4, VPS11, LOC124902769, H2AX, DPAGT1, ENSG00000289124, HINFP, USP2-AS1, OAF, ARHGEF12, TBCEL, SC5D, SORL1, SORL1-AS1,
HSPA8, AP000926.2, ZNF202, ENSG00000290080, SPA17, SIAE, ENSG00000255045, ESAM-AS1, HEPACAM, CCDC15, CCDC15-DT, SLC37A2, EI24, STT3A, ENSG00000149557, CHEK1, ENSG00000288907, HYLS1, DDX25, PUS3, CDON, RPUSD4, SIRAL1, TIRAP, DCPS,
TIRAP-AS1, ST3GAL4, GSEC, TMEM45B, NFRKB, PRDM10, PRDM10-DT, APLP2, ZBTB44-DT, ZBTB44, ENSG00000254842, VPS26B, NCAPD3, ACAD8, THYN1, SLC6A12, CCDC77, LOC105369595, RAD52, ERC1, AC004803.1, MIR3649, ENSG00000289832, ADIPOR2, DCP1B,
AC005342.1, FKBP4, ENSG00000256030, ITFG2-AS1, ITFG2, ENSG00000258325, FOXM1, RHNO1, TULP3, TEAD4, TSPAN9, FERRY3, RAD51AP1, DYRK4, ENSG00000272921, AKAP3, NDUFA9, ENSG00000255639, SCNN1A, LTBR, TAPBPL, CD27-AS1, GAPDH, ENSG00000255966, NOP2,
CHD4, ENSG00000285238, ZNF384, ENSG00000289303, MLF2, P3H3, USP5, TPI1, ENSG00000111671, RPL13P5, ATN1, U47924.1, EMG1, PHB2, ENSG00000290146, LPCAT3, C1S, C1RL, C1RL-AS1, CLSTN3, RBP5, AC018653.3, SLC2A14, ENSG00000290484, NECAP1,
ENSG00000279865, FAM86FP, AC092745.5, M6PR, ENSG00000214826, LOC374443, LOC105369728, ENSG00000291107, GABARAPL1, MAGOHB, PRH1, BCL2L14, LRP6, MANSC1, BORCS5, LOH12CR2, DUSP16, CREBL2, CDKN1B, APOLD1, DDX47, GPRC5D-AS1, FAM234B, ATF7IP, ART4,
MGST1, AEBP2, PYROXD1, RECQL, GOLT1B, CMAS, ETNK1, ETNK1-DT, BCAT1, ENSG00000255921, DNAI7, ETFRF1, KRAS, ENSG00000255968, INTS13, FGFR1OP2, TM7SF3, MED21, STK38L, PPFIBP1, MRPS35, ENSG00000256377, KLHL42, MANSC4, AC009511.2,
CCDC91, AC022364.1, DDX11, DDX11-AS1, SINHCAF, ETFBKMT, ENSG00000276058, AMN1, AMN1-AS1, ENSG00000242314, BICD1, BICD1-AS1, FGD4, DNM1L, PKP2, ALG10, ALG10B, KIF21A, SLC2A13, GXYLT1, YAF2, PPHLN1, PUS7L, IRAK4, TMEM117,
PLEKHA8P1, ANO6, ENSG00000273015, ARID2, ENSG00000289229, SCAF11, ENSG00000289046, SLC38A1, SLC38A2, SLC38A4-AS1, LOC124902923, RPAP3, ENSG00000257433, HDAC7, SENP1, PFKM, ASB8, ZNF641, AC090115.1, CCNT1, CACNB3, DDX23, DDN, DDN-AS1, KMT2D,
RHEBL1, LMBR1L, TUBA1B, ENSG00000258017, DNAJC22, SPATS2, MCRS1, PRPF40B, NCKAP5L, BCDIN3D-AS1, BCDIN3D, RACGAP1, SMARCD1, COX14, AC074032.1, LIMA1, FAM186A, DIP2B, ATF1, SLC11A2, RNU6-1273P, LETMD1, CSRNP2, TFCP2, SMAGP,
SCN8A, AC068987.2, TMDD1, NR4A1, AC025259.1, ENSG00000241146, EIF4B, AC068888.2, SPRYD3, IGFBP6, SOAT2, SLC61A1, ESPL1, PFDN5, ENSG00000288663, MYG1, MYG1-AS1, PCBP2, MAP3K12, TARBP2, AC023509.3, ATF7, ATF7-NPFF, ATP5MC2, CALCOCO1,
CBX5, HNRNPA1, ENSG00000289154, COPZ1, ENSG00000289854, BLOC1S1, ENSG00000258311, CD63, CD63-AS1, ORMDL2, SARNP, RAB5B, RPS26, AC034102.3, PA2G4, ZC3H10, AC034102.7, ESYT1, AC034102.6, MYL6B, SMARCC2, AC073896.4, RNF41, NABP2, SLC39A5,
ENSG00000144785, CNPY2, STAT2, APOF, TIMELESS, SPRYD4, GLS2, ENSG00000285528, BAZ2A, PTGES3, NACA, HSD17B6, PRIM1, ENSG00000278400, NEMP1, NAB2, SHMT2, AC137834.2, R3HDM2, R3HDM2-DT, INHBE, ARHGAP9, MARS1, DDIT3, LOC128125814,
MBD6, PIP4K2C, B4GALNT1, OS9, TSPAN31, CDK4, MARCHF9, METTL1, EEF1AKMT3, ENSG00000257921, AC025165.4, CTDSP2, GIHCG, ATP23, LRIG3, LRIG3-DT, USP15, MIR6125, MIRLET7I, LINC01465, MIRLET7IHG, AC048341.2, SRGAP1, KICS2, ENSG00000243024,
XPOT, TBK1, AC135279.4, RASSF3, TBC1D30, GNS, ENSG00000288591, LEMD3, LOC124902953, LLPH, LLPH-DT, CAND1, LINC02420, SAXO6, NUP107, LOC100507250, SLC35E3, MDM2, LYZ, YEATS4, CCT2, MIR3913-1, MIR3913-2, CNOT2, PRANCR,
TSPAN8, LGR5, THAP2, FAABTP, RAB21, TBC1D15, CAPS2, KRR1, PHLDA1-AS1, NAP1L1, OSBPL8, ENSG00000257526, ZDHHC17, E2F7, MIR1252, PAWR, ENSG00000258048, PPP1R12A, PPP1R12A-AS1, TMTC3, CEP290, DUSP6, ENSG00000139323, POC1B-GALNT4, ATP2B1,
ATP2B1-AS1, BTG1, ENSG00000245904, EEA1, ENSG00000257512, ENSG00000257252, NUDT4, UBE2N, SOCS2, SOCS2-AS1, CEP83, CEP83-DT, MIR7844, NDUFA12, NR2C1, METAP2, NTN4, SNRPF, SNRPF-DT, AMDHD1, CCDC38, HAL, ENSG00000257878, NEDD1, ENSG00000257920,
LINC02453, TMPO, TMPO-AS1, SLC25A3, APAF1, IKBIP, MIR1827, GAS2L3, UTP20, ARL1, AC063948.1, CHPT1, AC010205.1, DRAM1, WASHC3, PARPBP, LINC00485, PAH, NT5DC3, ENSG00000257327, HSP90B1, TTC41P, MIR3652, UQCC6, TDG,
ENSG00000288744, HCFC2, GLT8D2, NFYB, TXNRD1, ALDH1L2, WASHC4, CKAP4, RNU7-94P, POLR3B, RIC8B, ENSG00000257545, TMEM263, TMEM263-DT, CRY1, AC078929.1, PWP1, PRDM4, SART3, ISCU, CORO1C, SSH1, ALKBH2, AC007637.1, ACACB,
FOXN4, MVK, MMAB, FAM222A, TCHP, AC084876.1, GIT2, C12orf76, ATP2A2, ENSG00000289311, ANAPC7, GPN3, FAM216A, PPTC7, TCTN1, PPP1CC, PHETA1, LINC02356, SH2B3, BRAP, ACAD10, ALDH2, MAPKAPK5, MAPKAPK5-AS1, ENSG00000292259,
ERP29, TMEM116, NAA25, TRAFD1, HECTD4, PTPN11, OAS3, DDX54, RITA1, PLBD2, RBM19, TBX3, MAP1LC3B2, SPRING1, RNFT2, FBXW8, TESC, ENSG00000258285, FBXO21, PEBP1, PRKAB1, PRKAB1-AS1, CIT, BICDL1, RAB35,
RAB35-AS1, GCN1, RPLP0, PXN-AS1, AC004263.2, PXN, SIRT4, PLA2G1B, COX6A1, ENSG00000111780, TRIAP1, GATC, DYNLL1, SRSF9, NRAV, CABP1, MLEC, ACADS, SPPL3, ENSG00000286493, HNF1A, P2RX7, ANAPC5, KDM2B, ENSG00000256742,
ORAI1, ENSG00000286586, TMEM120B, RHOF, AC084018.1, LINC01089, PSMD9, ENSG00000256950, AC069503.4, LINC02985, DIABLO, LOC128125816, VPS33A, ENSG00000256861, ENSG00000252192, ZCCHC8, AC127002.2, RSRC2, KNTC1, HCAR3, HCAR1, DENR, AC027290.1, VPS37B, ABCB9,
OGFOD2, ENSG00000256028, ARL6IP4, MPHOSPH9, MTRFR, SBNO1-AS1, SBNO1, MIR8072, AC145423.3, RILPL1, TMED2, ENSG00000247373, GTF2H3, EIF2B1, ATP6V0A2, CCDC92, AC068790.6, ZNF664, ENSG00000274874, SCARB1, RNU6-927P, DHX37, AACS, STX2, RAN,
SFSWAP, ENSG00000279283, PUS1, ENSG00000255992, EP400, AC137590.2, EP400P1, NOC4L, DDX51, PGAM5, ANKLE2, GOLGA3, CHFR, ENSG00000236617, ZNF605, LOC124903064, ZNF26, ZNF84, ZNF84-DT, ZNF140, ZNF891, ZNF10, ENSG00000256825, PSPC1, IFT88,
LOC105370103, IL17D, AL161772.1, EEF1AKMT1, XPO4, LATS2, SKA3, MRPL57, MIPEPP3, LOC101928764, MICU2, TNFRSF19, MIPEP, PCOTH, SPATA13, NUP58, AL590787.1, RNF6, AL138966.2, USP12, ENSG00000230641, GTF3A, ENSG00000186184, PAN3, ENSG00000261485,
POMP, ENSG00000289569, SLC7A1, KATNAL1, ENSG00000289302, USPL1, HMGB1, HSPH1, FRY, ENSG00000237637, BRCA2, ZAR1L, N4BP2L1, N4BP2L2, PDS5B, STARD13, AL627232.1, ENSG00000234535, AL139383.1, RFC3, SPART-AS1, SPART, ALG5, EXOSC8, PROSER1

Transcription factor: MLX (MAX dimerization protein MLX)
